Supratrigeminal nucleus
Mus musculus (genes given as human orthologs), Harmonizome dataset Allen Brain Atlas Adult Mouse Brain Tissue Gene Expression Profiles

Set type: tissue
Association: gene-tissue associations by differential expression of gene across tissues
Measurement: gene expression by in situ hybridization

High expression (466):
RHBDD3, CRYGN, CEP15, UPP2, ZNF689, RUNX2, TMEM86B, GMPPB, CALR, RWDD1, MUC5B, PARD3B, IPO8, LPCAT2, GBP2, RNF113A, VSX1, CYREN, RPP30, SCAMP1, GEMIN8, ZNF449, POLH, HIBCH, TRAPPC1,
XKR6, TPD52L3, NEUROD4, NCF1, WTAP, AP4E1, POLG2, CEP295, RBAK, ESRP2, CERS1, GPR39, SIMC1, CEP250, HDDC2, DTX3L, TSKS, IGSF10, LYG2, SCG5, TXNRD1, PRPF8, RAB3GAP1, BTBD2, SAXO6,
CPA2, KLK10, WDR59, AKTIP, DDX10, DIAPH1, EEF1AKMT2, GIP, ARHGEF18, MAOA, CFAP70, C5orf63, SLC37A4, SMCO2, MUTYH, STAR, UTP14A, ITSN2, MAGEA11, SOCS5, TIMM10, CDX4, LRRC26, RUVBL2, LYRM1,
PLAU, CCDC87, ABCA1, NFKBIB, NIPBL, UBE2U, ANKRD9, CD2AP, ITGA9, MOGS, UBR1, KIF6, ZFP30, RRN3, KLHL6, CXXC4, RPGRIP1L, SHCBP1, TENT4A, SLC41A2, IDI1, ZWINT, KCNRG, NINJ1, BET1L,
FITM2, ZSCAN22, HARS1, TMCO6, ACHE, PIAS4, TSLIG1, POMT1, PGAP4, ZGRF1, TRIM14, KLF14, SUPV3L1, TTC33, ZNF526, RGP1, PPP1R3G, BRIX1, WDR7, NIF3L1, MTIF3, EIF1AX, WWOX, PHTF1, SFTPC,
DOK3, HCCS, NOP14, FLYWCH1, TECR, LRRC75B, MEA1, TRAPPC12, PGM3, SMIM1, COXFA4L2, EID3, C17orf67, RSL1D1, CACYBP, RBM41, TMEM102, VAT1L, GORAB, GLIS2, ACSM2A, RPF1, RADX, GTF2A1L, PPIG,
BLZF1, SCGB3A1, FTMT, NSD2, FGD1, SAMM50, ARL4C, L3MBTL4, APLN, ST13, ZDHHC1, CHCHD7, CCDC191, PARD6A, DNM2, AP1AR, CD55, BCHE, WDR44, RPL13A, ING3, CREBL2, TRADD, GAL3ST1, CDV3,
KCNG2, ZNF592, FGF1, NOL9, PLIN5, NICN1, ARL14EPL, PHIP, CFAP184, CTSW, FAM78A, ZNF420, ZCCHC2, EPC2, ZNF235, SLC27A3, ASPSCR1, EP400, CDNF, DACH2, SULT2B1, DNAJC15, VPS41, TEX35, C9orf72,
GAMT, KATNIP, METTL23, ABHD17A, MPHOSPH9, FYB2, PROSER1, RIOX1, XK, MON1A, PTGER2, ATP9A, TRIM42, TNKS, SLC6A2, PACRG, EDEM3, UFD1, PABPC1L, RPAIN, PPL, PUS7L, SAP30L, FMC1, CCDC9B,
CXCR3, CMC1, ATP6V1G3, MED31, GABPB1, ANO10, CENPC, ELL3, RASSF6, HSDL1, DMP1, COX6B1, SS18L2, ORAI1, NAXE, ADAMTSL4, OR4B1, REG3A, PDGFD, TSPAN12, MAEA, TMEM14C, SESN2, RICTOR, SMIM19,
CIDEC, GNAT1, GALNT7, LHX4, ABCC10, GPSM1, OSTF1, BEST1, ABCA6, CCDC198, CASK, SLC29A2, HAPSTR1, KRT34, ORC1, RPS18, REL, FGF17, SPIRE2, FSAF1, CALCB, NT5C1A, ALG14, FBXL18, EIF4E,
POLR1F, DYNLT1, EXOC2, VN1R4, NQO2, VIRMA, SAXO5, SLC7A6, PWWP2B, C8orf58, CKAP5, ASXL1, YEATS2, ORC5, NUP210L, HEXIM2, TNK2, ERH, SNRPD1, NFATC2, ADIPOR1, ITPRIP, MRM1, CCDC110, PPP2R2D,
ADORA3, SELE, GPR68, CEP290, POLI, TGM1, CLCN6, CYP27B1, FAM221B, PDCD2, FKBP11, GOLIM4, CPEB3, CD70, NFAT5, USP6NL, MOB1B, PRR14L, SEM1, RPS6KB1, DUSP22, HOXC10, NABP1, COQ10A, PFKFB2,
PARVA, CEP152, PIDD1, APOBEC2, ATXN7L2, KLHL27, IRX3, BCL2L13, C8A, ZC3HAV1, LZTS2, WWP1, FCMR, ARMCX1, VGLL2, ALKBH6, S100A14, SARNP, SPEM1, ARHGAP15, JAK1, PRIMPOL, TM2D1, SPDEF, FCHSD2,
TIMM8A, NOP10, CYP4F2, DEF6, TOP1MT, CBR4, TEX26, ITGB1BP2, ABCA5, PSTPIP1, SENP5, MIEN1, DDHD2, MYOM2, TASP1, ETFBKMT, RP1, CAPZB, TRAF1, DPM2, UTS2, NT5C3B, SIN3B, CARS1, DSC2,
BTBD7, BCL2, NME1, ORC3, YWHAB, KLK14, RELB, SEC14L4, MRPS18A, AREG, DHTKD1, C5orf47, HSD17B1, CASP14, P2RY2, CPNE3, MAP7D2, ISL2, SYT3, CPM, LTB, BEND6, LOC390937, UPK3BL1, POLA1,
ZNF367, PMS2, SMIM20, GZMH, IP6K3, MSMO1, SPIN1, CFAP20, CLIC3, NELFB, ZNF274, PPP3R2, FAM229B, DAB2, MOAP1, OSBP, SMC2, R3HCC1L, DCAF15, SALL2, C8orf82, SPR, BUD23, ZNF146, CIT,
EIF2A, S1PR2, SIRT1, MAPKBP1, CCDC66, FAM228A, GXYLT2, TTC36, HSPB2, LARP4, GANC, PTRH1, MYO6, ZNF354B, RNF223, ASB10, FIRRM, KLF12, RBM12, CNOT11, DBH, TMEM26, CCDC186, CAD, WDR35,
CPT1B, GUK1, LETM2, ITPR3, SCO1, ST6GALNAC1, PCDH9, ZIK1, KRT76, RPL37, BEGAIN, RUFY1, SPX, GPR107, ENPEP, STIP1

Low expression (361):
DNAH2, GP6, RBPMS, ULBP1, KDM6A, PKP4, NPY2R, CRABP2, FJX1, CCDC134, LTF, RNF169, CD46, MPZL3, ERCC8, PNRC2, CRIP1, DAPP1, PRR9, OR2V2, MFSD2B, TNFAIP2, ARID5A, ITGA1, STON1,
PLCB3, COMMD3-BMI1, UQCRQ, DENND10, TCEAL7, KCNH6, TFAP2D, WNT5A, ABL2, CCT6B, ZDHHC23, FZD4, HYAL1, SVBP, LRR1, EHD2, LHX9, MED7, FOSL1, SPIC, FZD2, DHX33, RBBP8, STOML3, IFI35,
RHOBTB2, IFT56, SETBP1, RAMP2, OIP5, WDR86, SLCO6A1, SLC6A6, LAMA4, SPNS3, GTF2A2, HK3, MYOM3, TRIB3, WBP2NL, ADAM11, BPIFB4, TMEM171, NCOR1, MYOD1, CSHL1, NR4A1, RFX3, CTXN2, UNK,
GABPB2, GPR161, OR6A2, ARSK, TREM1, OR6K2, NAGA, NUPR1, C1QB, TTLL3, AP3B1, DNALI1, RNF2, PKN2, UNG, IL34, SLC25A35, IL13RA1, CIMIP6, SLC6A19, DNAAF6, CCDC117, TBX10, CNOT8, C12orf56,
RTN4RL1, CHRNE, RGL3, TLR9, LRRC38, ZPLD1, ACKR2, L3HYPDH, PRG2, TMEM144, FOXD1, WDR74, KLRB1, SH3YL1, BHLHE23, PRKX, TMEM258, OR10W1, TTLL6, AEBP1, RAG1, SLFNL1, USP18, GPC6, NEURL4,
CABP2, RAD51AP1, GPR15, CIMIP2B, EFCAB6, GPX8, UBTD2, ALDH1A1, SMAGP, SLC44A4, PRPH2, TMEM196, CNTLN, SH3BP5, RPP21, EMP3, OR56A4, B3GNT2, COL8A1, PRF1, CCDC180, TNFRSF19, H4C16, ZC3H12B, ZNF579,
RNASE13, CTSS, NCCRP1, DPH6, JAM2, SLPI, HOXA9, SEC16A, C1QTNF2, AXDND1, SCARF2, FBXL6, TRIM6-TRIM34, AKT2, LLGL2, SEBOX, DYRK2, PPP1CA, SRMS, CLRN1, CLCN1, FOXF2, HNF4G, SP8, CUL4B,
PLXNC1, SBK3, TXN2, OTULINL, CNKSR2, CLPX, VWA3A, PRR14, MID1, CLEC4G, AQP5, FRAS1, TAF7L, RFC4, TRIML1, F11R, ZSWIM3, KRT6B, MRPL11, ACAP2, MFSD11, DMBT1, MIDN, MBOAT1, DDR2,
SSH2, HECA, PAG1, ATF5, EPOR, MCM6, OTOG, IGFBPL1, OR10S1, FXYD1, RRAS2, GAS2L3, ID3, ZNF292, TAGLN2, C1D, CLDN7, TICAM1, PRELID2, NFATC2IP, CADM2, FOXA1, TNFSF13, RTL4, DNAJC17,
KCP, TENT2, RHBDF1, LURAP1, TBC1D21, C10orf62, ALG3, XYLT2, CSRNP2, KLF6, ABI1, GNGT1, CSF2RA, BNIP2, TMEM89, KIF4A, HSPB7, SLFN5, IGSF6, RAB34, GALNT14, DPT, SYT1, D2HGDH, GOLGA2,
CD320, EFCAB11, PYGM, FCGR2B, GPR33, MFSD12, GPR4, GLG1, NLRC4, WIPF1, PHF7, CEP112, MS4A13, CDK5RAP3, COL9A3, SECTM1, FSD2, SLC35D1, LPAR5, SLC25A44, FSHR, ANKRD34A, OR10Q1, SELENOV, NINL,
DUSP13B, CFLAR, DNMT3L, PROX1, ASPN, XRCC4, SPTB, ACVR2A, CXCL12, SNX24, HAO2, TIPE1, ARL13A, POLQ, PCDHGA3, COL8A2, ZFP3, PIWIL4, PARD6G, NECTIN2, NOS3, GJB2, PTCRA, PEX11A, CHRM4,
ATG9B, SLC1A3, DAO, SEL1L3, TOP2B, BSPRY, OR7C1, MED1, DAXX, MANSC4, UTP15, ITPRIPL2, MRPS31, SH3RF3, TOR4A, DHX32, GSX1, CYSLTR2, ISLR, GATA2, XCL1, AXL, FERMT2, SLURP1, HPX,
IBA57, CD37, B3GALT1, RAB8B, TRAK2, CDC42EP4, TEK, KANSL1L, POGLUT2, POU5F2, KRTCAP3, TBX3, ARPP19, CALML4, KDM8, AKAP8L, RASL11A, RASSF7, LRIT1, CCDC71L, AP4M1, PPP1R27, HMGB4, PPM1D, AP1S3,
ERBIN, HNMT, BHLHE40, NFKBIL1, NT5DC3, COA8, FKBP9, CNOT6L, DXO, STK36, SLC30A1
